# GPI anchor biosynthetic process (GO:0006506)

Organism: Mus musculus
Source: miEAA, GO Annotations indirect mature

microRNAs (55):
- mmu-let-7b-5p
- mmu-miR-1188-5p
- mmu-miR-1195
- mmu-miR-1199-5p
- mmu-miR-139-5p
- mmu-miR-149-5p
- mmu-miR-1896
- mmu-miR-190a-5p
- mmu-miR-1954
- mmu-miR-1962
- mmu-miR-19b-3p
- mmu-miR-216b-5p
- mmu-miR-24-3p
- mmu-miR-26a-5p
- mmu-miR-290a-5p
- mmu-miR-292a-5p
- mmu-miR-3058-5p
- mmu-miR-3059-5p
- mmu-miR-3064-5p
- mmu-miR-3079-5p
- mmu-miR-3082-5p
- mmu-miR-3085-3p
- mmu-miR-3089-5p
- mmu-miR-30a-5p
- mmu-miR-30b-5p
- mmu-miR-30c-5p
- mmu-miR-30d-5p
- mmu-miR-30e-5p
- mmu-miR-3106-5p
- mmu-miR-3110-5p
- mmu-miR-329-3p
- mmu-miR-3471
- mmu-miR-3472
- mmu-miR-362-3p
- mmu-miR-384-5p
- mmu-miR-3961
- mmu-miR-3970
- mmu-miR-466f-3p
- mmu-miR-466i-3p
- mmu-miR-466m-3p
- mmu-miR-466o-3p
- mmu-miR-485-5p
- mmu-miR-494-3p
- mmu-miR-504-5p
- mmu-miR-5101
- mmu-miR-5125
- mmu-miR-5135
- mmu-miR-541-5p
- mmu-miR-546
- mmu-miR-590-3p
- mmu-miR-665-3p
- mmu-miR-669b-5p
- mmu-miR-693-5p
- mmu-miR-759
- mmu-miR-804
